microRNA set: isoflavone
Species: Homo sapiens
Database: miEAA, SM2miR mature

microRNAs (2):
hsa-miR-1256, hsa-miR-29a-3p
